Nerve Degeneration
Homo sapiens, Harmonizome dataset DisGeNET Gene-Phenotype Associations

Link: https://www.disgenet.org/browser/0/1/0/C0027746
Set type: phenotype
Association: gene-phenotype associations curated from genetic association studies
Measurement: genetic association by data aggregation from genome-wide association and other genetic association studies

Genes (165):
GM2A, CTNNB1, ABCD1, BAK1, COASY, NEFH, CHCHD10, TGFA, ETS2, PRNP, NTF4, OTC, APP, BECN1, GLT8D1, CASP3, NTF3, BDNF, NARS2, UNC13A, SLC1A1, SNCA, IDUA, GHRL, VAPB,
PINK1, DDC, PFN1, MAPK3, IGF1, CNTF, SEPSECS, GLE1, DDIT4, PRKN, GRIN2D, PLA2G6, SLC17A5, CD9, TBK1, KCNJ6, SLC5A6, EPO, CDH1, ATXN3, FGF2, MPZ, GRN, FA2H, DAO,
NBN, APOE, WDR45, CTSB, DYRK1A, C9orf72, NGF, PON2, IFNG, KCNJ4, SLC6A3, EPOR, DAG1, LRP8, EIF2S1, XDH, UBTF, STXBP1, ADRA1B, ANXA11, EPHA4, PON1, AGTPBP1, PPARGC1A, UCHL1,
CCNF, OTX2, TH, CD4, SQSTM1, F2, VCP, VPS54, TNF, PSEN1, ATRN, ANK2, VEGFA, SCYL1, NEK1, PANK2, COQ2, SLC18A2, LRRK2, NGFR, CHRNB2, OGG1, TSC2, SLC1A2, FIG4,
ATXN2, DCTN1, CHRNA7, PRPH, CYP2U1, CFAP410, SIRT1, HNRNPA1, ZBTB20, APLP2, CD44, CHMP2B, C19orf12, FUS, FOLR1, UBQLN2, NOS1, GALC, SELENOP, CNR1, TAF15, GUSB, ZMAT3, PCNA, ARG2,
PLAT, LEP, TANGO2, ANG, MFSD8, CP, ATP13A2, NAXD, OPTN, CDK5R1, FTL, TREM2, ARV1, TTC19, MATR3, IDS, ERLIN2, BAX, ZNF274, EEF1A2, MAP1LC3A, CSF1R, TXN2, BCL2, ADORA1,
SOD2, AARS2, PON3, LYST, SOD1, CDH2, GRM4, IGF2, HSPA5, TARDBP, GARS1, MAPK1, ERBB4, PTPN5, PPARG
